Organism: Canis lupus familiaris
Source: Gene Ontology annotations
Aspect: biological process
Evidence codes: ISS sequence or structural similarity

Genes annotated directly (1):
- RHO (rhodopsin): involved in, ISS

Further genes annotated to more specific terms (3):
- GNAT2 (G protein subunit alpha transducin 2)
- GNAT1 (G protein subunit alpha transducin 1)
- PDE6C (phosphodiesterase 6C)

GO term: G protein-coupled opsin signaling pathway
A G protein-coupled receptor signaling pathway that starts with an opsin being activated by a photon, and ending with the light signal being trasmitted through the synapses. The signal can be transmitted via different Galpha subunits types: Go, Gs, Gq, and Gt.
Identifier: GO:0016056
Synonyms: G protein-mediated opsin signaling pathway; rhodopsin mediated phototransduction; rhodopsin mediated signalling pathway; rhodopsin signaling
Parent terms: is a G protein-coupled receptor signaling pathway; is a phototransduction; is a cellular response to light stimulus; part of phototransduction, visible light
Child terms with annotated genes: transducin-mediated opsin signaling pathway (4)
